GO term: protein desumoylation
Species: Canis lupus familiaris
Database: Gene Ontology annotations
Description: The process in which a SUMO protein (small ubiquitin-related modifier) is cleaved from its target protein.
Identifier: GO:0016926
Synonyms: desumoylation; protein desumolation
Parent terms: is a peptidyl-lysine modification; is a protein modification by small protein removal
Aspect: biological process
Evidence codes: IBA biological aspect of ancestor; IEA electronic annotation

Genes annotated directly: involved in, IEA (4):
A0A8I3N564 SENP1 SENP5 SENP6

Genes annotated directly: involved in, IBA; IEA (4):
SENP7, SENP2, USPL1, SENP3
